Organism: Homo sapiens
Source: Enrichr library Reactome Pathways 2024
Set type: genes taking part in a curated pathway
Resource: https://reactome.org/download-data

Genes (11):
- UST (uronyl 2-sulfotransferase)
- NCAN (neurocan)
- DCN (decorin)
- DSE (dermatan sulfate epimerase)
- VCAN (versican)
- BCAN (brevican)
- CSPG5 (chondroitin sulfate proteoglycan 5)
- CHST14 (carbohydrate sulfotransferase 14)
- DSEL (dermatan sulfate epimerase like)
- BGN (biglycan)
- CSPG4 (chondroitin sulfate proteoglycan 4)

Gene list: Dermatan Sulfate Biosynthesis
